Organism: Canis lupus familiaris
Source: Gene Ontology annotations
Aspect: biological process
Evidence codes: IEA electronic annotation

Genes annotated directly (1):
- BMPR1A (bone morphogenetic protein receptor type 1A): involved in, IEA

Further genes annotated to more specific terms (9):
- BMP10 (bone morphogenetic protein 10)
- ERBB4 (erb-b2 receptor tyrosine kinase 4)
- NOG (noggin)
- NOTCH1 (notch receptor 1)
- TBX2 (T-box transcription factor 2)
- TBX20 (T-box transcription factor 20)
- TBX5 (T-box transcription factor 5)
- YAP1 (Yes1 associated transcriptional regulator)
- ZFPM2 (zinc finger protein, FOG family member 2)

GO term: regulation of cardiac muscle cell proliferation
Any process that modulates the frequency, rate or extent of cardiac muscle cell proliferation.
Identifier: GO:0060043
Synonyms: regulation of heart muscle cell proliferation
Parent terms: is a regulation of cell population proliferation; is a regulation of cardiac muscle tissue growth
Regulates: regulates cardiac muscle cell proliferation
Child terms with annotated genes: negative regulation of cardiac muscle cell proliferation (2); positive regulation of cardiac muscle cell proliferation (8)
